Organism: Homo sapiens
Source: Orphanet rare diseases and associated genes

Associated genes (1):
- LBR (lamin B receptor): disease-causing germline mutation(s), PMID:25348816 PMID:23824842

Disease: Regressive spondylometaphyseal dysplasia
A rare, primary bone dysplasia characterized by mild short stature, rhizomelic shortening of the arms and legs, bowing of long bones with widened and irregular metaphyses, thoracolumbar kyphosis, and metacarpal shortening. A marked improvement of the radiologic skeletal features is typical. Pelger-Huet anomaly (i.e. dumbbell shape bilobed nuclei of neutrophils) is a characteristic hematological feature of this disease.
Identifier: ORPHA:448267
Parent terms: is a Spondylometaphyseal dysplasia
